# pre-miRNA 3'-end processing

Organism: Drosophila melanogaster
Source: Gene Ontology annotations
Aspect: biological process
Evidence codes: IMP mutant phenotype

Any process involved in forming distinct miRNA isoforms from a mature miRNA that differ at their 3'-ends.

Genes annotated directly (1):
- Nbr (Nibbler): involved in, IMP PMID:22055292; IMP PMID:22055293

Identifier: GO:0044747
Parent terms: is a pre-miRNA processing; is a regulatory ncRNA 3'-end processing; part of miRNA processing
